# perichondral ossification

Organism: Danio rerio
Source: ZFIN single-gene phenotypes, by affected structure or process
Aspect: biological process

Intramembranous ossification from the surface of a cartilage element as the perichondrium becomes a periosteum, without replacement of cartilage.

Genes whose perturbation gives this phenotype (1):
- panx3 (pannexin 3): (decreased process quality) WT + MO1-panx3 + MO4-tp53 ZDB-PUB-150718-4

Identifier: GO:0036073
Parent terms: is a intramembranous ossification
